microRNA set: mir-4488
Organism: Homo sapiens
Source: miEAA, miRBase Family precursor

microRNAs (1):
- hsa-mir-4488
